Transcription factor: GSC2 (goosecoid homeobox 2)
Species: Homo sapiens
Database: ChEA3 tissue library, osteoblast
Content: genes co-expressed with the factor in samples of this tissue

Co-expressed genes (300):
PTGS2, BMP2, SPRY2, THBD, MRPL42P2, ARC, PPP1R15A, SSU72P6, SMOX, HSPA7, AC017104.4, AC016831.5, AK4P6, OR4P1P, RP11-1094M14.1, RP11-266I3.8, RP11-3J11.1, RP11-497J7.1, RP11-640A1.4, RPL39P33, BRIX1P1, KRTAP4-2, PSKH2, RP11-21G20.4, HSPA6,
KRTAP9-12P, RP11-413E6.2, OPN1MW2, ODF1, RP11-410C4.1, CTD-2515C13.1, AC009313.2, NDUFAF4P2, HSPA1A, DUTP5, RP11-349G13.2, KRT8P23, EIF3IP1, IL1RN, RPS3AP15, AC002075.3, GPR68, RPL7P53, SCGB2A1, RP11-133N21.12, SUB1P3, HSPA1B, CTC-260E6.2, RP11-513D4.3, AC055876.1,
EREG, FGFR3P1, EGLN3, DRGX, RP11-160C18.4, CEBPE, SLC16A6, AKR1C1, CCL20, BRD2, CD44, CTSL, RPL7L1P12, KRTAP13-2, LL0YNC03-29C1.1, FOXQ1, PIK3R6, ESM1, SYT4, PHLDA1, CNNM4, JARID2, NAMPT, AC114814.2, UBC,
CFHR2, PITPNC1, PDPN, SEMA4C, EEF1A1P39, NR1D1, SLC26A9, CTB-161J7.1, SHANK2, CACNA1G, SLC26A3, SPINK4, PRSS22, CXCL8, FERMT3, ITPRIP, TMEM95, GDNF, TNFRSF1B, FOXJ1, TPSP2, LORICRIN, SLC35E4, KCNF1, ACKR3,
GADD45G, RP11-416L21.2, NR0B1, DNAJB1, ATP5MGP6, CYMP, RPL36AP35, CH507-152C13.3, RP13-644M16.5, RP1-93L7.4, RP11-511B7.1, RP11-622A1.1, RP11-960H2.2, SDC4P, TRBV6-5, AC092170.1, RP11-140K17.2, ACP3, RPSAP52, FOSL1, GRAP, EGR4, IFNA13, DUSP6, MMP12,
RPL29P28, RP11-570P14.1, RP11-16E18.1, CH507-236L23.5, DEDD2, MT1G, RASD1, GRIK3, LIF, IL38, GPR15, AC093166.4, MT1JP, RPL7AP25, GJA8, ADCY8, RPL18P11, SRXN1, RP11-111E14.2, LPXN, HCG4P8, SUMO2P3, ETV1, SNAI1, RP11-274E7.1,
TNFRSF11A, RP11-569G9.7, FRG2FP, MMP3, AF228730.8, RP11-278C7.2, GPAT3, PLIN2, RP11-561N12.5, ATF1P1, LPL, TSC22D1, SALL4P5, BIRC3, CTRB2, CTD-2195M15.1, FTHL18P, RP11-29O6.2, KB-1410C5.1, TACR1, OR5AU1, RP11-787D11.1, PLD5, FGF6, RSL24D1P4,
CD68, RORA, KLHL21, RGS16, RP11-313E19.1, GABARAPL3, MCHR1, RP11-779O18.2, CCR1, RTN4RL1, AC064853.3, RP6-159A1.2, RP1-49C23.1, SMIM3, RP11-81A1.3, AC006153.3, RPS20P25, ADORA2BP1, BCL11B, ARL2BPP4, GPR84, NUMB, LRIG1, HMOX1, FDPSP3,
AC068657.2, RPSAP20, DOT1L, RPLP2P1, TGIF1, PDLIM1P2, CH507-9B2.1, EDN3, CBLN2, TEX55, LLNLF-173C4.2, OR7E36P, GAPDHP31, LARP7P2, LIPN, NFKBID, MEPCE, ZBTB17, WNT5A, AC004159.1, ABTB3, RP11-98D18.7, RP5-836E8.1, FIP1L1, FOSB,
AP001425.14, MUC5AC, CNN3P1, RP5-837I24.5, HK2P1, CTD-2224J9.4, AIM2, CFL1P8, ICOSLG, CH507-9B2.2, CHODL, KRT32, TNFRSF18, RPSAP10, SIGLECL1, RP11-561B11.1, CCL1, RP11-11A9.1, WBP11P1, SRMS, RGS20, C5orf47, RP11-385M4.3, RPL21P13, NANOGP4,
KDM5C, EEF1DP1, BMERB1, VASN, C10orf90, AC008065.1, SLC6A6, LTA, RP11-308D16.1, IL6, AMPD3, MT2A, CLMP, STMN1P2, DRC5, HNRNPDP1, SQSTM1, AC009014.3, VEGFA, RPTN, SETP8, ZCCHC2, MYO10, AKR1B10, RP4-725G10.4,
AC073465.2, TUBA4A, PTGR1, ZSWIM5, GID4, HSPA1L, ZC3H12C, OR10V1, PCNPP3, NR4A3, PREX1, ZNF705D, RP11-536C10.1, NXF5, KRT34, ELK3, MT1H, RPS7P12, NMB, COPS8, STX1A, GALNT9, NT5E, GAPDHP23, BAG3
